# LIN52

Organism: Homo sapiens
Source: miEAA, miRTarBase mature

microRNAs (53):
hsa-miR-520c-3p, hsa-miR-323a-3p, hsa-miR-372-3p, hsa-miR-519a-3p, hsa-miR-519c-3p, hsa-miR-8485, hsa-miR-4299, hsa-miR-3652, hsa-miR-603, hsa-miR-143-5p, hsa-miR-520e-3p, hsa-miR-154-3p, hsa-miR-302d-3p, hsa-miR-6744-5p, hsa-miR-6131, hsa-miR-146a-5p, hsa-miR-583, hsa-miR-512-3p, hsa-miR-4524a-3p, hsa-miR-4329, hsa-miR-6499-3p, hsa-miR-520a-3p, hsa-miR-122b-5p, hsa-let-7d-5p, hsa-miR-6741-3p,
hsa-miR-5698, hsa-miR-520d-3p, hsa-miR-519b-3p, hsa-miR-4430, hsa-miR-4762-3p, hsa-miR-302b-3p, hsa-miR-4783-5p, hsa-miR-4251, hsa-miR-202-3p, hsa-miR-373-3p, hsa-miR-520b-3p, hsa-miR-138-5p, hsa-miR-4303, hsa-miR-6761-5p, hsa-miR-2392, hsa-miR-302e, hsa-miR-3135b, hsa-miR-133a-5p, hsa-miR-5693, hsa-miR-504-3p, hsa-miR-302a-3p, hsa-miR-5585-3p, hsa-miR-302c-3p, hsa-miR-676-5p, hsa-miR-6515-3p,
hsa-miR-122-5p, hsa-miR-1265, hsa-miR-487a-3p
